ZNF302 (zinc finger protein 302)
Homo sapiens, ChEA3 tissue library, prostate

Content: genes co-expressed with the factor in samples of this tissue

Co-expressed genes (300):
FGF23, GPM6A, NCALD, KCNJ3, PRRG3, RPS6KA6, SLC25A48, SINHCAFP3, PLEKHA3, GMFB, C5orf63, RP11-36C20.1, RP5-928E24.4, NDUFV3, SPDYE7P, GBP1P1, RP11-113I24.1, DPP6, RPL23AP57, NPM1P4, PHKG1, MGC2752, MESD, SIX3, RPL12P12,
PPM1N, RP11-315D16.2, RP11-290O12.1, RP11-734E19.1, CCDC74BP1, CADM1, PTGDR2, RMND5B, THOC2, BRICD5, SUN3, KLLN, DGCR6, RPF2, SHC1P2, PURA, RP11-24B13.2, SH2D7, PPP1R27, FOXP3, RP11-23E10.4, SNRNP48, RP11-130L8.3, CTC-479C5.12, GP1BB,
RPL12P42, RSPH9, RP11-93O17.2, RP11-48B14.1, RPL23AP38, B3GAT2, DEGS2, RNASEK-C17orf49, RP1-296G17.3, SRPK2P1, ST13P15, GS1-309P15.4, P2RY11, CHST5, DNAJC17, RPL21P122, HMGN1P14, SLC60A2P1, LL0XNC01-131B10.2, RP11-345J4.5, PHACTR1, LYPD4, HMGB1P1, CCDC34, GABBR2,
RP11-354K4.1, CTU1, RP11-480O10.2, RP11-356M20.2, ZNF257, GINS2, ST13P2, RP11-692M12.5, RP4-785G19.2, AD000671.6, FUZ, RPL5P9, RPL12P13, B3GNT4, FRG1CP, AC008686.1, DND1, METRN, DGAT1, RP11-43P5.1, FOXH1, YWHAEP1, EIF5AL1, ZPR1, CSTL1,
RP11-10G12.2, SMDT1, TEKT3, MTND4P30, RP11-628J14.1, AIPL1, CRLF2, RP11-983G14.3, C17orf67, MNS1, FAM133DP, RPS8P10, BRD7P2, RP11-542C16.2, NR1I3, FAM221B, CIMIP2A, EMILIN3, AC111200.2, SHOX, DHRS7B, RPGRIP1, CABP7, GGTA2P, HMGB1P5,
FRG1FP, RP11-820K3.2, TBCAP3, SLA2, YBX1P1, CTD-2062F14.2, RP11-90O23.1, PPP1R14D, RAD9A, EXOSC9, RPL13AP6, GPR85, CWF19L2, SLC39A4, ZNF121, QTGAL, PIGM, RPL12P27, JMJD8, KRTAP5-4, DNASE2, GPATCH1, HMGN1P37, FUT2BP, RPL23AP31,
SUPT4H1, RP11-434D2.9, AC009950.1, RXFP1, ANAPC7, POLD4, FRG1EP, POLR1G, CTD-2192J16.22, NAP1L6P, SLC49A3, RPSAP75, PDE6B, HMGN1P38, ITFG2, TIMM50, MMAB, CEBPZOS, DBIL5P, DDX46, SMC3, PRPF40A, ANKRD19P, SHCBP1L, RPL5P12,
RPS26, ST13P3, MYL10, NSRP1, CTC-484M2.1, OR8B6P, RP11-578F21.4, EIF2S2P2, COA8, CCDC59, TTC36, AL354828.1, LSMEM2, PSMD10P2, DNAJC30, MIEN1, ZNF414, FGF8, MMP24, EPN3, NDUFS6, RPL5P24, TMEM223, SYT14, ENOX2,
RP11-701I24.1, ARHGAP19-SLIT1, CD72, PIPSL, CTC-260F20.3, ANKRD16, CCL15, RWDD4P2, BCDIN3D, CCDC174, PAICSP1, RP11-3B12.4, KCNJ2, TM7SF2, TYW2, WDR55, ARID3A, AC091492.2, LPAR4, LCMT2, LIN7B, ZNF791, SLC7A9, CENPK, SLC5A2,
PDGFA, COPS6, MXD3, GJD2, GAGE1, TENT4B, RP11-804M7.1, TMEM239, LIPT2, BAZ1B, MAFF, AC004953.1, MRGBP, PIGX, OR7E14P, APOOL, C1orf35, EIF5B, ZNF771, CMB9-22P13.1, SLC13A1, GRK4, MPV17L2, RAB13, NAA15,
TREX2, ARL14EP, KNOP1, ZNF90P3, UBTFL9, NPB, ZNF688, GOLGA6L5P, BNIP3P1, DLEC1, EIF2S2P4, NEUROD1, ZNF526, GRM3, ECE2, DALRD3, NUCLEOLIN, CNTD1, ALKBH7, GDF11, RP11-54D18.4, PTMAP1, GCDH, NAP1L1P3, TRMT2A,
SRP72P2, PTGIR, ZG16, FAM78A, RIOK1, SNRNP35, RPL12P19, AC129778.2, RP11-234N17.1, RSU1P2, TIMM22, RPS3AP46, MTCO1P25, ODAPH, RP11-1081M5.3, SEC63, LRRFIP1P1, IFT122, GCC1, KCTD19, KB-1027C11.4, RPL13AP3, NEUROD2, CENATAC, RSRC1
